Organism: Drosophila melanogaster
Source: FlyEnrichr library GO Biological Process 2018
Set type: genes annotated to a Gene Ontology biological process

Genes (25):
aPKC, baz, cni, CSN5, Dg, Delta, Egfr, grk, gus, IKKepsilon, l(2)gl, lic, mael, Moe, N, nanos, orb, osk, par-1, Pka-C1, shg, spn-F, sqd, tsu, vas

Set: oocyte anterior/posterior axis specification (GO:0007314)
